Organism: Bos taurus
Source: Gene Ontology annotations
Aspect: cellular component
Evidence codes: IEA electronic annotation

Genes annotated directly (2):
- MAP2 (microtubule associated protein 2): located in, IEA
- TRIM46 (tripartite motif containing 46): located in, IEA

GO term: proximal neuron projection
The portion of an axon or dendrite that is close to the neuronal cell body.
Identifier: GO:1990769
Parent terms: is a neuron projection
